Organism: Mus musculus
Source: CellMarker 2.0
Tissue: Mesoderm
Condition: normal

Marker genes (2):
- Lhx1 (LIM homeobox protein 1): experiment (PMID 32561646)
- Aldh1a2 (aldehyde dehydrogenase family 1, subfamily A2): experiment (PMID 32561646)

Cell type: Lateral plate mesoderm cell, Mesoderm
Papers: Hedgehog–FGF signaling axis patterns anterior mesoderm during gastrulation. Proceedings of the National Academy of Sciences of the United States of America 2020 (PMID 32561646)
